response to wounding
Homo sapiens, miEAA, miRPathDB GO Biological process mature

microRNAs (60):
- hsa-miR-1-3p
- hsa-miR-101-3p
- hsa-miR-107
- hsa-miR-124-3p
- hsa-miR-125a-5p
- hsa-miR-126-3p
- hsa-miR-1268a
- hsa-miR-1268b
- hsa-miR-128-3p
- hsa-miR-132-3p
- hsa-miR-133a-3p
- hsa-miR-133b
- hsa-miR-135a-5p
- hsa-miR-140-5p
- hsa-miR-143-3p
- hsa-miR-144-3p
- hsa-miR-145-5p
- hsa-miR-146a-5p
- hsa-miR-1471
- hsa-miR-152-3p
- hsa-miR-155-5p
- hsa-miR-181a-5p
- hsa-miR-184
- hsa-miR-18a-5p
- hsa-miR-193a-3p
- hsa-miR-194-5p
- hsa-miR-195-5p
- hsa-miR-196b-5p
- hsa-miR-199a-3p
- hsa-miR-199a-5p
- hsa-miR-19a-3p
- hsa-miR-200a-3p
- hsa-miR-200b-3p
- hsa-miR-200c-3p
- hsa-miR-203a-3p
- hsa-miR-204-5p
- hsa-miR-205-5p
- hsa-miR-206
- hsa-miR-218-5p
- hsa-miR-22-3p
- hsa-miR-221-3p
- hsa-miR-224-5p
- hsa-miR-26a-5p
- hsa-miR-29a-3p
- hsa-miR-29b-1-5p
- hsa-miR-29b-3p
- hsa-miR-29c-3p
- hsa-miR-301a-5p
- hsa-miR-30a-3p
- hsa-miR-30a-5p
- hsa-miR-30c-5p
- hsa-miR-34a-5p
- hsa-miR-34c-5p
- hsa-miR-3658
- hsa-miR-429
- hsa-miR-451a
- hsa-miR-494-3p
- hsa-miR-497-5p
- hsa-miR-9-3p
- hsa-miR-9-5p
